Organism: Escherichia coli K-12 MG1655
Source: iModulonDB, dataset precise1k
Method: independent component analysis of an RNA expression compendium
Expression variance explained: 0.22%

Member genes:
- cueO (b0123): cuprous oxidase/multicopper oxidase with role in copper homeostasis [Secondary metabolites biosynthesis, transport, and catabolism]
- degP (b0161): periplasmic serine endoprotease DegP [Post-translational modification, protein turnover,and chaperones]
- yagU (b0287): inner membrane protein that contributes to acid resistance [Function unknown]
- maa (b0459): maltose O-acetyltransferase [Function unknown]
- hha (b0460): hemolysin expression modulating protein [Transcription]
- tomB (b0461): protein that modulates Hha toxicity [Replication, recombination and repair]
- copA (b0484): Cu(+) exporting P-type ATPase [Inorganic ion transport and metabolism]
- ybbA (b0495): putative ABC transporter ATP-binding protein YbbA [Inorganic ion transport and metabolism]
- ybbP (b0496): putative ABC transporter membrane subunit YbbP [Secondary metabolites biosynthesis, transport, and catabolism]
- cusR (b0571): DNA-binding transcriptional activator CusR [Transcription]
- cusC (b0572): copper/silver export system outer membrane channel [Cell wall/membrane/envelope biogenesis]
- yliI (b0837): aldose sugar dehydrogenase YliI [Carbohydrate transport and metabolism]
- tusE (b0969): sulfur transfer protein TusE [Translation, ribosomal structure and biogenesis]
- yccA (b0970): modulator of FtsH protease [Function unknown]
- ldtC (b1113): L,D-transpeptidase YcfS [Cell wall/membrane/envelope biogenesis]
- ychH (b1205): stress-induced protein [Function unknown]
- chaA (b1216): Na(+)/K(+):H(+) antiporter ChaA [Inorganic ion transport and metabolism]
- yncJ (b1436): protein YncJ [Function unknown]
- dgcZ (b1535): diguanylate cyclase DgcZ [Signal transduction mechanisms]
- ynfD (b1586): DUF1161 domain-containing protein YnfD [Function unknown]
- mdtI (b1599): multidrug/spermidine efflux pump membrane subunit MdtI [Inorganic ion transport and metabolism]
- mdtJ (b1600): multidrug/spermidine efflux pump membrane subunit MdtJ [Inorganic ion transport and metabolism]
- tqsA (b1601): autoinducer 2 exporter [Signal transduction mechanisms]
- spy (b1743): ATP-independent periplasmic chaperone [Cell motility]
- sdaA (b1814): L-serine deaminase I [Amino acid transport and metabolism]
- yoaE (b1816): putative inner membrane protein [Inorganic ion transport and metabolism]
- htpX (b1829): zinc dependent endoprotease [Post-translational modification, protein turnover,and chaperones]
- yobB (b1843): putative carbon-nitrogen hydrolase family protein YobB [Function unknown]
- yebE (b1846): conserved inner membrane protein YebE [Function unknown]
- ftnB (b1902): putative ferritin-like protein [Inorganic ion transport and metabolism]
- hprR (b1969): DNA-binding transcriptional dual regulator HprR [Transcription]
- yfgG (b2504): protein YfgG [Function unknown]
- raiA (b2597): stationary phase translation inhibitor and ribosome stability factor [Translation, ribosomal structure and biogenesis]
- yqaE (b2666): Pmp3 family protein [Function unknown]
- ygiB (b3037): DUF1190 domain-containing protein YgiB [Function unknown]
- ygiC (b3038): putative enzyme with ATPase activity [Amino acid transport and metabolism]
- alx (b3088): putative membrane-bound redox modulator Alx [Inorganic ion transport and metabolism]
- yqjA (b3095): DedA family protein YqjA [Function unknown]
- mzrA (b3096): modulator protein MzrA [Function unknown]
- yhdU (b3263): DUF2556 domain-containing protein YhdU [Function unknown]
- ppiA (b3363): peptidyl-prolyl cis-trans isomerase A [Post-translational modification, protein turnover,and chaperones]
- rpoH (b3461): RNA polymerase, sigma 32 (sigma H) factor [Transcription]
- srkA (b3859): stress response kinase A [Nucleotide transport and metabolism]
- dsbA (b3860): thiol:disulfide oxidoreductase DsbA [Post-translational modification, protein turnover,and chaperones]
- cpxR (b3912): DNA-binding transcriptional dual regulator CpxR [Transcription]
- mutL (b4170): DNA mismatch repair protein MutL [Replication, recombination and repair]
- miaA (b4171): tRNA dimethylallyltransferase [Translation, ribosomal structure and biogenesis]
- yjfN (b4188): protease activator [Function unknown]
- fimE (b4313): regulator for fimA [Transcription]
- slt (b4392): soluble lytic murein transglycosylase [Cell wall/membrane/envelope biogenesis]
- cpxP (b4484): periplasmic protein CpxP [Cell motility]
- efeU (b4490): inactive ferrous iron permease EfeU, N-terminal fragment
- yoaL (b4751): protein YoaL

iModulon: CpxR iModulon
Regulator: CpxR
Function: Inner membrane damage sensing and repair via protein folding/degradation, chemotaxis, drug efflux, DNA repair, motility
Category: Uncharacterized
Overlap with the known regulon: precision 36%, recall 39%
